# COMPOUND 22 [PMID: 20462760]

Organism: Homo sapiens
Source: DGIdb

Targets (4):
- NEK7 (NIMA related kinase 7): inhibitor; GuideToPharmacology
- ROCK2 (Rho associated coiled-coil containing protein kinase 2): inhibitor; GuideToPharmacology
- ROCK1 (Rho associated coiled-coil containing protein kinase 1): inhibitor; GuideToPharmacology
- NEK6 (NIMA related kinase 6): inhibitor; GuideToPharmacology
